Organism: Rattus norvegicus
Source: miEAA, miRBase Seed family mature

microRNAs (1):
rno-miR-494-3p

microRNA set: GAAACAU
